Organism: Homo sapiens
Source: Alliance of Genome Resources disease annotations
Evidence codes: IAGP association of genotype and phenotype; IEA electronic annotation

Associated genes (1):
- VPS45 (vacuolar protein sorting 45 homolog): implicated via orthology, IEA based on vps-45 (Cel) | implicated, IAGP

Disease: severe congenital neutropenia 5
A severe congenital neutropenia characterized by neutropenia and neutrophil dysfunction, a lack of response to G-CSF, life-threatening infections, bone marrow fibrosis, and renal extramedullary hematopoiesis that has material basis in homozygous or compound heterozygous mutation in the VPS45 gene on chromosome 1q21.2.
Identifier: DOID:0112132
Synonyms: congenital neutropenia-bone marrow fibrosis-nephromegaly syndrome; congenital neutropenia-myelofibrosis-nephromegaly syndrome; SCN5; severe congenital neutropenia 5, autosomal recessive; VPS45 deficiency
Parent terms: is a severe congenital neutropenia; is a autosomal recessive disease
